protein/peptide accumulation: increased
Candida albicans SC5314, Candida Genome Database phenotype annotations

Abundance of a specified peptide/protein; production to a certain level.

Genes whose perturbation gives this phenotype (8):
- AUT7 (ubiquitin-like protein): null, homozygous diploid, classical genetics, at 37 deg C PMID:42361441
- DUN1 (serine/threonine protein kinase): null, homozygous diploid, classical genetics, levels of GST1 increase with or without addition of MMS PMID:39402632
- HNV1: null, homozygous diploid, classical genetics, enhanced protease activity in a proteolytic halo assay PMID:40484102
- KEM1 (chromatin-binding exonuclease): null, homozygous diploid, classical genetics PMID:20571955
- PPH21 (phosphoprotein phosphatase 2A catalytic subunit): null, homozygous diploid, classical genetics PMID:41011426
- RAD53 (serine/threonine/tyrosine protein kinase): null, homozygous diploid, classical genetics, levels of GST1 increase with or without addition of MMS PMID:39402632
- SUR7 (Sur7p): null, homozygous diploid, classical genetics PMID:20433738
- UPC2 (Upc2p): null, homozygous diploid, classical genetics PMID:42347241
